Set: exocytic vesicle membrane
Species: Homo sapiens
Database: Harmonizome dataset GO Cellular Component Annotations 2023
Link: http://amigo.geneontology.org/amigo/term/GO:0099501
Set type: cellular component
Association: gene-cellular component associations from curated gene annotations
Measurement: association by literature curation

Genes (54):
SLC18A1 SYN2 CLTB SV2C SV2A SYP TMEM163 UNC13B PTPRN2 SLC17A6 MYOF UNC13C OTOF SLC18A2 UNC13A RPH3A ATP2B1 BORCS5 FER1L4 SYNGR1 SLC18B1 SLC32A1 GABRA2 SYT1 SYPL2
MCTP2 VAMP2 PHAF1 PTPRS RAB3B SYN3 RAB26 MCTP1 SYNGR4 VAMP1 SYNDIG1 SYNGR3 DYSF SYPL1 SYNPR SLC17A7 SYT2 SYT8 SYT4 DTNBP1 SYT5 FER1L5 SYNGR2 ICA1 SV2B
CLTA SYN1 SEMA4C SLC17A8
